# islands of Calleja

Organism: Mus musculus
Source: Alliance of Genome Resources curated wild-type expression
Aspect: anatomical structure

Genes expressed here (7):
- Drd3 (dopamine receptor D3): (TS28, RNA in situ) PMID:10998124
- Gpr26 (G protein-coupled receptor 26): (TS28, RNA in situ) PMID:17363172
- Lrrk2 (leucine-rich repeat kinase 2): (TS28, RNA in situ) PMID:20403420
- Npy1r (neuropeptide Y receptor Y1): (TS28, RNA in situ) PMID:9722158
- Npy5r (neuropeptide Y receptor Y5): (TS28, RNA in situ) PMID:9722158
- Slc17a5 (solute carrier family 17 (anion/sugar transporter), member 5): (TS28, immunohistochemistry) PMID:16023578
- Tsc22d4 (Tsc22 domain family, member 4): (TS28, RNA in situ) PMID:15895388

Identifier: EMAPA:35452
Parent terms: part of olfactory tubercle
